GO term: ketone body catabolic process
Species: Candida parapsilosis CDC317
Database: Gene Ontology annotations
Description: The chemical reactions and pathways resulting in the breakdown of ketone bodies, any one of the three substances: acetoacetate, D-3-hydroxybutyrate (beta-hydroxybutyrate) or acetone. Ketone bodies can be used as an energy source as an alternative to glucose. Utilization of ketone bodies in peripheral tissues involves conversion of acetoacetate to acetoacetyl-CoA, which is then converted to two molecules of acetyl-CoA.
Identifier: GO:0046952
Synonyms: ketolysis; ketone body breakdown; ketone body catabolism; ketone body degradation; utilization of ketone bodies
Parent terms: is a small molecule catabolic process; is a fatty acid derivative catabolic process
Aspect: biological process
Evidence codes: IEA electronic annotation

Genes annotated directly (1):
- OSC1: acts upstream of or within, IEA
